Organism: Schizosaccharomyces pombe
Source: PomBase single-locus phenotype annotations

Genes whose perturbation gives this phenotype (135):
- acb1 (acyl-coenzyme A binding protein): acb1delta (deletion, cell growth assay) PMID:37787768
- ade9 (trifunctional formate-tetrahydrofolate ligase/methenyltetrahydrofolate cyclohydrolase/methylenetetrahydrofolate dehydrogenase): ade9delta (deletion, cell growth assay) PMID:22806344
- agn1 (cell wall glucan endo-1,3-alpha-glucosidase Agn1): agn1delta (deletion, cell growth assay) PMID:37787768
- amo1 (nuclear rim protein Amo1): amo1delta (deletion, cell growth assay) PMID:22806344
- amt2 (plasma membrane ammonium transmembrane transporter Amt2): amt2delta (deletion, cell growth assay) PMID:22806344
- apl3 (AP-2 adaptor complex subunit Alp3): apl3delta (deletion, cell growth assay) PMID:22806344
- arp10 (actin-like protein Arp10): arp10delta (deletion, cell growth assay) PMID:22806344
- atp15 (F0-ATPase epsilon subunit Atp15): atp15delta (deletion, cell growth assay) PMID:22806344
- atp20 (F0-ATPase subunit G): atp20delta (deletion, cell growth assay) PMID:22806344
- atp7 (F0-ATPase subunit D): atp7delta (deletion, cell growth assay) PMID:37787768
- caf1 (CCR4-NOT core DEDD family RNase subunit Caf1): caf1delta (deletion, cell growth assay) PMID:37787768
- cap1 (adenylyl cyclase-associated protein Cap1): cap1delta (deletion, cell growth assay) PMID:37787768
- cbp1 (ARS-binding protein Cbp1): cbp1delta (deletion, cell growth assay) PMID:37787768
- cdr1 (serine/threonine protein kinase (NIM1 family) Cdr1/Nim1): cdr1delta (deletion, cell growth assay) PMID:37787768
- cnb1 (calcineurin regulatory subunit B): cnb1delta (deletion, cell growth assay) PMID:22806344
- cti1 (Cut3-interacting exosome subunit Cti1): cti1delta (deletion, cell growth assay) PMID:37787768
- cyc3 (cytochrome c heme lyase): cyc3delta (deletion, cell growth assay) PMID:37787768
- dbl2 (DNA recombination protein Dbl2): dbl2delta (deletion, cell growth assay) PMID:37787768
- dsc1 (ubiquitin-protein ligase E3): dsc1delta (deletion, cell growth assay) PMID:37787768
- dsc4 (DSC E3 ubiquitin ligase complex subunit Dsc4): dsc4delta (deletion, cell growth assay) PMID:37787768
- emc6 (protein Emc6): emc6delta (deletion, cell growth assay) PMID:22806344
- eng1 (cell septum surface endo-1,3-beta-glucanase Eng1): eng1delta (deletion, cell growth assay) PMID:37787768
- erg4 (C-24(28) sterol reductase Erg4): erg4delta (deletion, cell growth assay) PMID:37787768
- erm1 (metallopeptidase 1): erm1delta (deletion, cell growth assay) PMID:34984977
- frp2 (ferric-chelate reductase Frp2): frp2delta (deletion, cell growth assay) PMID:22806344
- ftp105 (Ubp5 interacting protein Ftp10): hid1delta (deletion, cell growth assay) PMID:34984977
- gap1 (GTPase-activating protein Gap1): gap1delta (deletion, cell growth assay) PMID:37787768
- glm2 (ubiquitin-protein transferase inhibitor Glm2): glm2delta (deletion, cell growth assay) PMID:22806344
- gpd1 (glycerol-3-phosphate dehydrogenase Gpd1): gpd1delta (deletion, cell growth assay) PMID:34984977
- gpd2 (glycerol-3-phosphate dehydrogenase Gpd2): gpd2delta (deletion, cell growth assay) PMID:34984977
- gsa1 (glutathione synthetase large and small subunit Gsa1): gsa1delta (deletion, cell growth assay) PMID:22806344
- gsk31 (serine/threonine protein kinase Gsk31): gsk31delta (deletion, cell growth assay) PMID:22806344
- hif2 (Set3 complex subunit Hif2): hif2delta (deletion, cell growth assay) PMID:22806344
- hip4 (histone H3.3-H4 chaperone, HIR complex subunit Hip4): hip4delta (deletion, cell growth assay) PMID:37787768
- hob1 (BAR adaptor protein Hob1): hob1delta (deletion, cell growth assay) PMID:22806344
- hpz2 (zf PARP type zinc finger protein Hpz2): hpz2delta (deletion, cell growth assay) PMID:37787768
- hsr1 (DNA-binding transcription factor Hsr1): hsr1delta (deletion, cell growth assay) PMID:22806344
- imt2 (mannosyltransferase Imt2): imt2delta (deletion, cell growth assay) PMID:22806344
- int6 (translation initiation factor): int6delta (deletion, cell growth assay) PMID:34984977
- ker1 (DNA-directed RNA polymerase I complex subunit Ker1): ker1delta (deletion, cell growth assay) PMID:37787768
- lys7 (alpha-aminoadipate reductase phosphopantetheinyl transferase Lys7): lys7delta (deletion, cell growth assay) PMID:22806344
- mam301 (protein Mam30): mam301delta (deletion, cell growth assay) PMID:22806344
- mba1 (respiratory complex assembly protein): mba1delta (deletion, cell growth assay) PMID:22806344
- mcs4 (response regulator Mcs4): mcs4delta (deletion, cell growth assay) PMID:22806344
- med1 (mediator complex subunit Med1): med1delta (deletion, cell growth assay) PMID:22806344
- mef2 (mitochondrial translation elongation factor G): gfm2delta (deletion, cell growth assay) PMID:34984977; gfm2delta (deletion, cell growth assay) PMID:22806344
- mep33 (translation machinery associated protein Mep33): mep33delta (deletion, cell growth assay) PMID:22806344
- mex67 (nucleoporin Mex67): mex67delta (deletion, cell growth assay) PMID:37787768
- mgr2 (protein Mgr2): mgr2delta (deletion, cell growth assay) PMID:22806344
- mrh5 (RNA helicase): mrh5delta (deletion, cell growth assay) PMID:37787768
- mrpl39 (mitochondrial ribosomal protein subunit bL33m): mrpl39delta (deletion, cell growth assay) PMID:22806344
- msh6 (DNA mismatch repair protein): msh6delta (deletion, cell growth assay) PMID:22806344
- mst2 (histone acetyltransferase Mst2): mst2delta (deletion, cell growth assay) PMID:22806344
- mtg1 (GTPase Mtg1): mtg1delta (deletion, cell growth assay) PMID:34984977; mtg1delta (deletion, cell growth assay) PMID:22806344
- mub1 (MYND-type zinc finger protein Mub1): mub1delta (deletion, cell growth assay) PMID:22806344
- mus7 (DNA repair protein Mus7/Mms22): mus7delta (deletion, cell growth assay) PMID:37787768
- nab3 (poly(A)-binding protein Nab3): nab3delta (deletion, cell growth assay) PMID:22806344
- nic1 (plasma membrane NiCoT heavy metal ion transmembrane transporter Nic1): nic1delta (deletion, cell growth assay) PMID:22806344
- nop52 (Nop52 family nucleolar protein): nop52delta (deletion, cell growth assay) PMID:37787768
- nse5 (Smc5-6 complex non-SMC subunit Nse5): nse5delta (deletion, cell growth assay) PMID:37787768
- nth1 (DNA endonuclease III): nth1delta (deletion, cell growth assay) PMID:22806344
- odc1 (2-oxoadipate/2-oxoglutarate transporter): odc1delta (deletion, cell growth assay) PMID:22806344
- oxa101 (translocase Oxa101): oxa101delta (deletion, cell growth assay) PMID:22806344
- pab2 (poly(A)-binding protein Pab2): pab2delta (deletion, cell growth assay) PMID:37787768
- par1 (serine/threonine protein phosphatase PP2A regulatory subunit B-56 Par1): par1delta (deletion, cell growth assay) PMID:34984977
- pcl1 (Fe(2+) transporter Pcl1): pcl1delta (deletion, cell growth assay) PMID:22806344
- pef1 (cyclin-dependent protein kinase Pho85/PhoA-like Pef1): pef1delta (deletion, cell growth assay) PMID:34984977
- php5 (CCAAT-binding factor complex histone fold subunit Php5): php5delta (deletion, cell growth assay) PMID:34984977
- pit1 (serine/threonine protein kinase Pit1): pit1delta (deletion, cell growth assay) PMID:22806344
- plb1 (lysophospholipase 1): plb1delta (deletion, cell growth assay) PMID:34984977
- ppr1 (PPR repeat-containing protein Ppr1): ppr1delta (deletion, cell growth assay) PMID:22806344
- prl46 (Schizosaccharomyces specific protein): prl46+ (wild_type, Overexpression, cell growth assay) PMID:34984977
- ptc2 (serine/threonine protein phosphatase PP2C catalytic subunit Ptc2): ptc2delta (deletion, cell growth assay) PMID:37787768
- ptc4 (mitochondrial serine/threonine protein phosphatase PP2C catalytic subunit Ptc4): ptc4delta (deletion, cell growth assay) PMID:22806344
- qcr9 (ubiquinol--cytochrome-c reductase subunit 9): qcr9delta (deletion, cell growth assay) PMID:22806344
- rad50 (DNA repair protein Rad50): rad50delta (deletion, cell growth assay) PMID:37787768
- raf1 (CLRC ubiquitin ligase complex WD repeat subunit Raf1/Dos1): raf1delta (deletion, cell growth assay) PMID:22806344
- rbd2 (rhomboid protease Rbd2): rbd2delta (deletion, cell growth assay) PMID:37787768
- reb1 (RNA polymerase I transcription termination factor/ RNA polymerase II transcription factor Reb1): reb1delta (deletion, cell growth assay) PMID:34984977
- red1 (protein Red1): red1delta (deletion, cell growth assay) PMID:37787768
- rei1 (ribosome biogenesis protein): rei1delta (deletion, cell growth assay) PMID:37787768
- rfp1 (SUMO-targeted ubiquitin-protein ligase subunit Rfp1): rfp1delta (deletion, cell growth assay) PMID:22806344
- rfp2 (SUMO-targeted ubiquitin-protein ligase subunit Rfp2): rfp2delta (deletion, cell growth assay) PMID:22806344
- rpa12 (DNA-directed RNA polymerase I core subunit Rpa12): rpa12delta (deletion, cell growth assay) PMID:37787768
- rpl1101 (60S ribosomal protein uL5): rpl1101delta (deletion, cell growth assay) PMID:37787768
- rpl1502 (60S ribosomal protein eL15): rpl1502delta (deletion, cell growth assay) PMID:37787768
- rpl1702 (60S ribosomal protein uL22): rpl1702delta (deletion, cell growth assay) PMID:37787768
- rpl2301 (60S ribosomal protein L23): rpl2301delta (deletion, cell growth assay) PMID:37787768
- rpl3602 (60S ribosomal protein L36): rpl3602delta (deletion, cell growth assay) PMID:37787768
- rpl3702 (60S ribosomal protein eL37): rpl3702delta (deletion, cell growth assay) PMID:37787768
- rpl4302 (60S ribosomal protein eL43): rpl4302delta (deletion, cell growth assay) PMID:37787768
- rpp201 (ribosomal protein P2): rpp201delta (deletion, cell growth assay) PMID:37787768
- rps002 (40S ribosomal protein S0B): rps002delta (deletion, cell growth assay) PMID:37787768
- rps1201 (40S ribosomal protein eS12): rps1201delta (deletion, cell growth assay) PMID:37787768
- rps401 (40S ribosomal protein eS4): rps401delta (deletion, cell growth assay) PMID:37787768
- rps402 (40S ribosomal protein eS4): rps402delta (deletion, cell growth assay) PMID:37787768
- rps801 (40S ribosomal protein eS8): rps801delta (deletion, cell growth assay) PMID:37787768
- rst2 (DNA-binding transcription factor, glucose starvation sensing, Rst2): rst2delta (deletion, cell growth assay) PMID:34984977
- sck2 (serine/threonine protein kinase S6K family Sck2): sck2delta (deletion, cell growth assay) PMID:34984977; sck2delta (deletion, cell growth assay) PMID:22806344
- sco1 (copper chaperone Sco1): sco1delta (deletion, cell growth assay) PMID:22806344
- sec2302 (COPII cargo receptor subunit Sec23b): sec2302delta (deletion, cell growth assay) PMID:22806344
- sec63 (translocation subcomplex subunit Sec63): sec63delta (deletion, cell growth assay) PMID:22806344
- sep1 (DNA-binding forkhead transcription factor Sep1): sep1delta (deletion, cell growth assay) PMID:37787768
- ski2 (Ski complex RNA helicase Ski2): ski2delta (deletion, cell growth assay) PMID:37787768
- ski3 (Ski complex TPR repeat subunit Ski3): ski3delta (deletion, cell growth assay) PMID:37787768
- spa2 (GTPase-activating protein): spa2delta (deletion, cell growth assay) PMID:22806344
- SPOM_SPAC1783.01 (methionine synthase reductase): SPAC1783.01delta (deletion, cell growth assay) PMID:22806344
- SPOM_SPAC1F12.10C (NADPH-hemoprotein reductase): SPAC1F12.10cdelta (deletion, cell growth assay) PMID:37787768
- SPOM_SPAC3F10.16C (HSR1-like GTP-binding protein): SPAC3F10.16cdelta (deletion, cell growth assay) PMID:37787768
- SPOM_SPAC607.02C (uncharacterized protein): SPAC607.02cdelta (deletion, cell growth assay) PMID:37787768
- SPOM_SPAP8A3.07C (phospho-2-dehydro-3-deoxyheptonate aldolase): aro3delta (deletion, cell growth assay) PMID:37787768
- SPOM_SPBC1198.03C (uncharacterized protein): SPBC1198.03cdelta (deletion, cell growth assay) PMID:37787768
- SPOM_SPBC1703.13C (inorganic phosphate transporter): mir1delta (deletion, cell growth assay) PMID:37787768
- SPOM_SPBC17A3.05C (J domain-containing protein): SPBC17A3.05cdelta (deletion, cell growth assay) PMID:37787768
- SPOM_SPBP4H10.19C (calreticulin/calnexin-like protein): cnx2delta (deletion, cell growth assay) PMID:22806344
- SPOM_SPCC594.04C (steroid oxidoreductase superfamily protein): SPCC594.04cdelta (deletion, cell growth assay) PMID:22806344
- SPOM_SPCC794.15 (uncharacterized protein): SPCC794.15delta (deletion, cell growth assay) PMID:37787768
- SPOM_SPNCRNA.189 (ncRNA): SPNCRNA.189delta (deletion, cell growth assay) PMID:34984977
- sre2 (membrane-tethered transcription factor): sre2delta (deletion, cell growth assay) PMID:37787768
- sst4 (ESCRT 0 complex subunit sst4): sst4delta (deletion, cell growth assay) PMID:29856841
- sur2 (sphingosine hydroxylase/sphingolipid delta-4 desaturase Sur2): sur2delta (deletion, cell growth assay) PMID:37787768
- swd2 (Set1C complex subunit Swd2.1): swd2delta (deletion, cell growth assay) PMID:22806344
- swd22 (Set1C-histone-H3K4 methyltransferase complex subunit Swd2): swd22delta (deletion, cell growth assay) PMID:37787768
- tif308 (translation initiation factor eIF3h (p40)): tif308delta (deletion, cell growth assay) PMID:34984977
- tif310 (translation initiation factor eIF3j (p35)): tif310delta (deletion, cell growth assay) PMID:34984977
- tpp1 (trehalose-6-phosphate phosphatase Tpp1): tpp1delta (deletion, cell growth assay) PMID:34984977
- tsr401 (20S rRNA accumulation protein 4): tsr401delta (deletion, cell growth assay) PMID:37787768
- ubi3 (ubiquitin-40S ribosomal protein S31 fusion protein): ubi3delta (deletion, cell growth assay) PMID:22806344
- ubr1 (N-end-recognizing protein, UBR ubiquitin-protein ligase E3 Ubr1): ubr1delta (deletion, cell growth assay) PMID:22806344
- vps20 (ESCRT-III subunit protein VPS20): vps20delta (deletion, cell growth assay) PMID:29856841
- vps25 (ESCRT-II subunit protein VPS25): vps25delta (deletion, cell growth assay) PMID:29856841
- vps36 (ESCRT-II subunit protein VPS36): vps36delta (deletion, cell growth assay) PMID:29856841
- win1 (MAP kinase kinase kinase Win1): win1delta (deletion, cell growth assay) PMID:22806344
- wis1 (mitogen-activated protein kinase kinase Wis1): wis1delta (deletion, cell growth assay) PMID:22806344
- yta12 (m-AAA protease Yta12): yta12delta (deletion, cell growth assay) PMID:37787768

Phenotype: resistance to cobalt
An increased chemical resistance phenotype observed in the vegetative growth phase of the life cycle in which cells grow in the presence of a higher concentration of cobalt ions than normal.
Identifier: FYPO:0002634
Synonyms: resistance to cobalt during vegetative growth; resistance to cobalt ion; resistance to cobalt ions; resistant to cobalt
Parent terms: is a increased resistance to chemical during vegetative growth
